Organism: Homo sapiens
Source: Enrichr library Jensen DISEASES
Set type: genes associated with a disease
Resource: http://diseases.jensenlab.org/

Genes (12):
ARHGEF25, CREB3L2, FEM1A, FEM1C, MYF5, MYF6, MYOG, PAX3, PAX7, RHD, RMST, SRMS

Set: Rhabdomyosarcoma
